Compound: PD182203
Species: Homo sapiens
Database: Probes & Drugs

Targets (7):
- GRIN3B (glutamate ionotropic receptor NMDA type subunit 3B): biochemical pActivity 4.79
- GRIN1 (glutamate ionotropic receptor NMDA type subunit 1): biochemical pActivity 4.79
- GRIN3A (glutamate ionotropic receptor NMDA type subunit 3A): biochemical pActivity 4.79
- GRIN2D (glutamate ionotropic receptor NMDA type subunit 2D): biochemical pActivity 4.79
- GRIN2C (glutamate ionotropic receptor NMDA type subunit 2C): biochemical pActivity 4.79
- GRIN2A (glutamate ionotropic receptor NMDA type subunit 2A): biochemical pActivity 4.79
- GRIN2B (glutamate ionotropic receptor NMDA type subunit 2B): biochemical pActivity 4.79
